Organism: Homo sapiens
Source: BloodGen3 blood transcription modules
Method: co-expression across 16 blood transcriptome conditions

Genes (17):
- AHCTF1 (AT-hook containing transcription factor 1)
- CEP19 (centrosomal protein 19)
- DPEP3 (dipeptidase 3)
- EXTL3 (exostosin like glycosyltransferase 3)
- F2RL1 (F2R like trypsin receptor 1)
- H2BC4 (H2B clustered histone 4)
- HAL (histidine ammonia-lyase)
- HSPA6 (heat shock protein family A (Hsp70) member 6)
- HS.144312
- NDEL1 (nudE neurodevelopment protein 1 like 1)
- PANX2 (pannexin 2)
- REPS2 (RALBP1 associated Eps domain containing 2)
- SLC45A4 (solute carrier family 45 member 4)
- SPAG9 (sperm associated antigen 9)
- TNFAIP2 (TNF alpha induced protein 2)
- WLS (Wnt ligand secretion mediator)
- ZDHHC18 (zDHHC palmitoyltransferase 18)

Module: M14.38
Module aggregate: A31
